# HP_BILATERAL_POSTAXIAL_POLYDACTYLY

Organism: Homo sapiens
Source: MSigDB 2026.2.Hs, Human Phenotype Ontology

Bilateral postaxial polydactyly

Members (5):
GLI2 NEK1 GLI3 MEGF8 CILK1

Exact source: HP:0006136
